primary adaptive immune response
Homo sapiens, Gene Ontology annotations

An adaptive immune response against an antigen not previously encountered by immune system.

Identifier: GO:0090720
Parent terms: is a adaptive immune response
Child terms with annotated genes: primary adaptive immune response involving T cells and B cells (1)
Aspect: biological process
Evidence codes: IMP mutant phenotype

Genes annotated directly (1):
- IGHE (immunoglobulin heavy constant epsilon): involved in, IMP PMID:20458139

Further genes annotated to more specific terms (1):
- BACH2 (BACH transcriptional regulator 2)
